Interleukin-1 signaling
Rattus norvegicus, Reactome, Enrichment Map gene sets

Identifier: 10184645
Note: members projected from human orthologs

Genes (56):
Ager, App, Btrc, Casp8, Chuk, Cul1, Hmgb1, Hmgb1l1, Hmgb1l2, Ikbkb, Ikbkg, Il1a, Il1b, Il1r1, Il1r2, Il1rap, Il1rn, Irak1, Irak2, Irak3, Irak4, LOC134483981, Lrrc14, Map2k6, Map3k3,
Map3k7, Myd88, N4bp1, Nfkb2, Nfkbia, Nfkbib, Nkiras1, Nkiras2, Nlrc5, Nlrx1, Peli1, Peli2, Peli3, Rbx1, Rela, Rps27a, S100b, Skp1, Sqstm1, Tab1, Tab2, Tab3, Tollip, Traf2, Traf6,
Ubb, Ubbl1, Ubc, Ube2v1l1, Usp14, Usp18
